exploded through vulva WBPhenotype:0000038
Caenorhabditis elegans, WormEnrichr library Phenotypes WormBase 2018

Set type: genes associated with a phenotype

Genes (402):
abi-1, acs-4, adsl-1, ain-1, alg-1, ant-1.3, arf-1, arf-5, arp-1, arp-11, asd-2, aspm-1, atg-3, attf-3, B0207.6, bar-1, bcc-1, bcl-11, ben-1, bet-1, blmp-1, bub-1, bud-13, bus-16, bus-18,
C03A7.2, C05G5.7, C15C6.1, C15C6.3, C24H11.2, C36E8.4, C40H5.8, calu-1, cash-1, ccnk-1, cct-4, cdc-37, cdk-12, cdk-2, cdk-4, cdl-1, cdt-2, ced-10, ceh-18, cel-1, cgh-1, chp-1, chtl-1, clec-1, clr-1,
cls-2, cogc-1, cogc-3, cogc-4, col-114, col-133, col-48, col-92, col-93, col-94, cpar-1, cpd-1, cpf-1, crh-2, cri-3, crn-1, cul-4, cuti-1, cyh-1, cyk-1, cyk-4, D1046.2, D2045.9, daf-18, dcaf-1,
dcp-66, dcr-1, ddx-15, ddx-23, ddx-46, div-1, dlc-1, dli-1, dmd-5, dnc-1, dnj-22, dnsn-1, dpy-21, dpy-22, dpy-5, dre-1, drp-1, dsh-2, dxbp-1, dyci-1, eaf-1, ect-2, eff-1, egal-1, egl-18,
egl-27, egl-31, egl-33, egl-43, ego-2, ehbp-1, eif-3.D, eif-3.G, ekl-6, ell-1, elpc-2, elt-1, ent-1, ent-2, epi-1, evl-20, F14D7.2, F31F4.1, F33H2.2, F37B12.1, F52B11.8, F54C9.9, F56B3.4, fbf-2, fem-3,
fkb-6, fkh-6, fln-2, fnta-1, fos-1, gfi-2, glb-12, gld-2, gls-1, gon-1, grdn-1, gsa-1, gsto-1, gtf-2E1, gtf-2F2, H20J04.4, hasp-2, hbl-1, hcp-3, hif-1, him-4, hlh-28, hlh-29, hmg-1.2, hmgr-1,
hmgs-1, hmp-2, hpo-41, hrpa-1, hrpu-1, hsp-110, hsr-9, htz-1, ifb-1, ifc-2, imp-2, ina-1, inx-12, inx-13, isw-1, jun-1, kbp-1, kdin-1, kin-1, kin-10, kle-2, klf-3, larp-1, let-19, let-268,
let-428, let-49, let-526, let-653, let-7, let-711, let-765, let-92, lin-1, lin-17, lin-18, lin-28, lin-29, lin-35, lin-40, lin-41, lin-42, lin-9, lrp-1, M117.3, M57.2, mab-10, madf-3, magi-1, mak-1,
mat-3, mbk-2, mdt-10, mdt-18, mdt-28, mdt-30, mdt-4, mdt-8, mec-7, mek-2, mel-28, mep-1, mex-1, mex-6, mig-14, mig-5, mig-6, mlt-2, mog-5, mom-1, mrpl-23, mrpl-54, mtr-4, mus-101, myrf-1,
mys-1, nap-1, ncbp-1, ncbp-2, ndc-80, ned-8, nekl-2, nekl-3, nmy-2, nono-1, npl-4.1, npl-4.2, npp-3, nprl-3, ntl-2.1, nud-1, orc-1, orc-2, orc-4, orc-5, osm-11, paa-1, pab-1, pap-1, par-2,
par-5, pas-3, pash-1, pax-3, pbrm-1, pfd-3, phkg-1, pir-1, pitr-1, pole-1, pole-2, pop-1, ppfr-4, pqn-84, pri-1, prmt-1, prp-17, prp-18, prp-19, prp-21, prp-31, prp-8, prpf-4, pry-1, ptr-15,
puf-9, pup-2, pvl-4, pvl-5, pvl-6, R05D3.8, R144.11, rab-10, rack-1, rae-1, rbm-22, rbm-25, rbm-34, rbm-39, rbx-1, rege-1, repo-1, rfp-1, rnp-4, rnp-6, rnr-2, rpa-2, rpap-2, rsp-2, rsp-4,
rsp-6, rsp-8, sacy-1, sams-3, san-1, sart-3, sas-4, sas-6, sdc-1, sdc-3, sdz-30, sec-10, sec-8, sel-8, sem-4, ser-3, sex-1, sfa-1, sft-4, skr-1, skr-18, slc-9B.1, smc-3, snb-1, snpc-3.4,
snr-2, sop-2, sor-1, sox-2, spd-1, sptf-3, sqst-5, str-161, suco-1, sur-6, syf-2, sys-1, syx-5, T08B2.11, T19B10.2, T21B10.3, tag-267, tba-2, tba-4, tbb-2, tbcd-1, tcl-2, teg-4, ten-1, tiar-1,
tln-1, tni-1, top-1, tra-1, tra-2, tra-3, trr-1, uba-1, ubc-12, ubc-25, ubc-9, ula-1, unc-116, unc-120, unc-37, unc-59, unc-61, uri-1, use-1, usp-39, vab-10, vhp-1, vps-37, vps-39, wrn-1,
wve-1, xpd-1, xpo-1, xrn-1, xrn-2, Y19D2B.1, Y47G6A.30, Y47G6A.9, Y49E10.21, Y49F6B.2, Y51H7C.41, Y51H7C.9, Y53G8AR.9, Y54E10BL.1, Y55D5A.1, Y57A10A.27, Y73E7A.8, Y87G2A.1, zag-1, ZC262.7, zfh-2, zfp-2, ZK1128.3, ZK262.8, ZK546.19,
ZK632.2, ZK637.18
